Gene list: GOBP_DIGESTION
Species: Mus musculus
Database: MSigDB 2026.2.Mm, GO biological process
Description: digestion
Exact source: GO:0007586

Members (142):
- Abcg2 (ATP binding cassette subfamily G member 2 (Junior blood group))
- Abcg5 (ATP binding cassette subfamily G member 5)
- Abcg8 (ATP binding cassette subfamily G member 8)
- Aco1 (aconitase 1)
- Ahr (aryl-hydrocarbon receptor)
- Akr1d1 (aldo-keto reductase family 1, member D1)
- Apoa1 (apolipoprotein A-I)
- Apoa2 (apolipoprotein A-II)
- Apoa4 (apolipoprotein A-IV)
- Aqp1 (aquaporin 1)
- Aqp5 (aquaporin 5)
- Arnt (aryl hydrocarbon receptor nuclear translocator)
- Arx (aristaless related homeobox)
- Asah2 (N-acylsphingosine amidohydrolase 2)
- Cck (cholecystokinin)
- Cckar (cholecystokinin A receptor)
- Cckbr (cholecystokinin B receptor)
- Cd36 (CD36 molecule)
- Cel (carboxyl ester lipase)
- Chrm1 (cholinergic receptor, muscarinic 1, CNS)
- Chrm3 (cholinergic receptor, muscarinic 3, cardiac)
- Chrm5 (cholinergic receptor, muscarinic 5)
- Cldn15 (claudin 15)
- Cldn2 (claudin 2)
- Clps (colipase, pancreatic)
- Clpsl2 (colipase-like 2)
- Comt (catechol-O-methyltransferase)
- Copa (coatomer protein complex subunit alpha)
- Cracd (capping protein inhibiting regulator of actin)
- Crh (corticotropin releasing hormone)
- Crhr2 (corticotropin releasing hormone receptor 2)
- Cyp39a1 (cytochrome P450, family 39, subfamily a, polypeptide 1)
- Cyp7b1 (cytochrome P450, family 7, subfamily b, polypeptide 1)
- Cyp8b1 (cytochrome P450, family 8, subfamily b, polypeptide 1)
- Dao (D-amino acid oxidase)
- Dgat1 (diacylglycerol O-acyltransferase 1)
- Drd2 (dopamine receptor D2)
- Enpp7 (ectonucleotide pyrophosphatase/phosphodiesterase 7)
- Epb41 (erythrocyte membrane protein band 4.1)
- Ezr (ezrin)
- F11r (F11 receptor)
- Fabp1 (fatty acid binding protein 1, liver)
- Fabp2 (fatty acid binding protein 2, intestinal)
- Fgf10 (fibroblast growth factor 10)
- Folh1 (folate hydrolase 1)
- Gcnt3 (glucosaminyl (N-acetyl) transferase 3, mucin type)
- Ghrl (ghrelin)
- Ghsr (growth hormone secretagogue receptor)
- Gpr39 (G protein-coupled receptor 39)
- Hamp (hepcidin antimicrobial peptide)
- Hamp2 (hepcidin antimicrobial peptide 2)
- Heph (hephaestin)
- Hip1r (huntingtin interacting protein 1 related)
- Hrh2 (histamine receptor H2)
- Hspb1 (heat shock protein family B (small) member 1)
- Htr4 (5 hydroxytryptamine (serotonin) receptor 4)
- Il10ra (interleukin 10 receptor, alpha)
- Il17a (interleukin 17A)
- Inava (innate immunity activator)
- Ireb2 (iron responsive element binding protein 2)
- Isx (intestine specific homeobox)
- Kcnma1 (potassium large conductance calcium-activated channel, subfamily M, alpha member 1)
- Kcnn4 (potassium intermediate/small conductance calcium-activated channel, subfamily N, member 4)
- Kcnq1 (potassium voltage-gated channel, subfamily Q, member 1)
- Ldlr (low density lipoprotein receptor)
- Lep (leptin)
- Lima1 (LIM domain and actin binding 1)
- Lipa (lipase A, lysosomal acid type)
- Lpcat3 (lysophosphatidylcholine acyltransferase 3)
- Lrcol1 (leucine rich colipase-like 1)
- Madd (MAP-kinase activating death domain)
- Mdk (midkine)
- Mmp13 (matrix metallopeptidase 13)
- Mogat2 (monoacylglycerol O-acyltransferase 2)
- Muc13 (mucin 13, epithelial transmembrane)
- Muc2 (mucin 2)
- Muc4 (mucin 4)
- Negr1 (neuronal growth regulator 1)
- Neurod1 (neurogenic differentiation 1)
- Neurog1 (neurogenin 1)
- Nkx2-3 (NK2 homeobox 3)
- Nmu (neuromedin U)
- Nod2 (nucleotide-binding oligomerization domain containing 2)
- Npc1 (NPC intracellular cholesterol transporter 1)
- Npc1l1 (NPC1 like intracellular cholesterol transporter 1)
- Nppc (natriuretic peptide type C)
- Npr2 (natriuretic peptide receptor 2)
- Npr3 (natriuretic peptide receptor 3)
- Npsr1 (neuropeptide S receptor 1)
- Nr1h2 (nuclear receptor subfamily 1, group H, member 2)
- Nr1h3 (nuclear receptor subfamily 1, group H, member 3)
- Oprk1 (opioid receptor, kappa 1)
- Oxt (oxytocin)
- Pawr (pro-apoptotic WT1 regulator)
- Pbld1 (phenazine biosynthesis-like protein domain containing 1)
- Pbld2 (phenazine biosynthesis-like protein domain containing 2)
- Pls1 (plastin 1 (I-isoform))
- Pnlip (pancreatic lipase)
- Ppp3ca (protein phosphatase 3, catalytic subunit, alpha isoform)
- Prap1 (proline-rich acidic protein 1)
- Ptger3 (prostaglandin E receptor 3 (subtype EP3))
- Rbp4 (retinol binding protein 4, plasma)
- Scarb1 (scavenger receptor class B, member 1)
- Sct (secretin)
- Slc22a21 (solute carrier family 22 (organic cation transporter), member 21)
- Slc22a5 (solute carrier family 22 (organic cation transporter), member 5)
- Slc26a6 (solute carrier family 26, member 6)
- Slc26a7 (solute carrier family 26, member 7)
- Slc35g1 (solute carrier family 35, member G1)
- Slc4a9 (solute carrier family 4, sodium bicarbonate cotransporter, member 9)
- Slc52a3 (solute carrier protein family 52, member 3)
- Slc5a1 (solute carrier family 5 (sodium/glucose cotransporter), member 1)
- Slc9a3 (solute carrier family 9 (sodium/hydrogen exchanger), member 3)
- Slc9a4 (solute carrier family 9 (sodium/hydrogen exchanger), member 4)
- Slco1a5 (solute carrier organic anion transporter family, member 1a5)
- Snx10 (sorting nexin 10)
- Soat2 (sterol O-acyltransferase 2)
- Sox9 (SRY (sex determining region Y)-box 9)
- Stk39 (serine/threonine kinase 39)
- Strap (serine/threonine kinase receptor associated protein)
- Tac4 (tachykinin 4)
- Tff1 (trefoil factor 1)
- Tff2 (trefoil factor 2 (spasmolytic protein 1))
- Tff3 (trefoil factor 3, intestinal)
- Tifab (TRAF-interacting protein with forkhead-associated domain, family member B)
- Tjp2 (tight junction protein 2)
- Tlr4 (toll-like receptor 4)
- Tlr9 (toll-like receptor 9)
- Tmem237 (transmembrane protein 237)
- Trpc1 (transient receptor potential cation channel, subfamily C, member 1)
- Tymp (thymidine phosphorylase)
- Ucn2 (urocortin 2)
- Ucn3 (urocortin 3)
- Ugcg (UDP-glucose ceramide glucosyltransferase)
- Vamp8 (vesicle-associated membrane protein 8)
- Vdr (vitamin D (1,25-dihydroxyvitamin D3) receptor)
- Vil1 (villin 1)
- Vsig1 (V-set and immunoglobulin domain containing 1)
- Wnk1 (WNK lysine deficient protein kinase 1)
- Wnk3 (WNK lysine deficient protein kinase 3)
- Wnk4 (WNK lysine deficient protein kinase 4)
- Zfp830 (zinc finger protein 830)
